Organism: Drosophila melanogaster
Source: Gene Ontology annotations
Aspect: molecular function
Evidence codes: IBA biological aspect of ancestor; IEA electronic annotation; IMP mutant phenotype; ISS sequence or structural similarity

Genes annotated directly (3):
- Nadk2: enables, IEA; ISS; IBA
- Nadk1b: enables, IEA; ISS; IBA
- Nadk1a: enables, IMP PMID:34965438; IEA; ISS; IBA

GO term: NAD+ kinase activity
Catalysis of the reaction: ATP + NAD+ = ADP + H+ + NADP+.
Identifier: GO:0003951
Synonyms: NAD kinase activity
Parent terms: is a kinase activity; is a phosphotransferase activity, alcohol group as acceptor
